Organism: Arabidopsis thaliana
Source: Gene Ontology annotations
Aspect: molecular function
Evidence codes: IBA biological aspect of ancestor; IDA direct assay; IEA electronic annotation; IMP mutant phenotype

Genes annotated directly (10):
- CYSC1: enables, IMP PMID:10845460; IDA PMID:10889265; IEA; IBA
- CS26: enables, IDA PMID:20179139; IEA; IBA
- OASA1 (O-acetylserine (thiol) lyase (OAS-TL) isoform A1): enables, IDA PMID:10940562; IEA; IBA
- CYSD2: enables, IMP PMID:10845460; IEA; IBA
- CYSD1: enables, IMP PMID:10845460; IDA PMID:10889265; IEA; IBA
- DES1 (L-cysteine desulfhydrase 1): enables, IDA PMID:19955263; IEA; IBA
- OASC (O-acetylserine (thiol) lyase isoform C): enables, IDA PMID:10940562; IEA; IBA
- OASB (O-acetylserine (thiol) lyase B): enables, IDA PMID:10940562; IEA; IBA
- OASA2 (O-acetylserine (thiol) lyase (OAS-TL) isoform A2): enables, IBA
- AT1G55880 (Pyridoxal-5'-phosphate-dependent enzyme family protein): enables, IEA

GO term: cysteine synthase activity
Catalysis of the reaction: O3-acetyl-L-serine + hydrogen sulfide = L-cysteine + acetate.
Identifier: GO:0004124
Synonyms: cysteine synthase activity, acting on O-acetyl-L-serine
Parent terms: is a transferase activity, transferring alkyl or aryl (other than methyl) groups
